Organism: Homo sapiens
Source: MSigDB 2026.2.Hs, GO molecular function

Members (5):
- PPIG (peptidylprolyl isomerase G)
- PPIH (peptidylprolyl isomerase H)
- PPIE (peptidylprolyl isomerase E)
- NKTR (natural killer cell triggering receptor)
- PPID (peptidylprolyl isomerase D)

Gene list: GOMF_CYCLOSPORIN_A_BINDING
cyclosporin A binding
Exact source: GO:0016018
